# sap

Organism: Homo sapiens
Source: Harmonizome dataset GeneRIF Biological Term Annotations
Set type: biological term
Association: gene-biological term associations from literature-supported statements describing functions of genes
Measurement: association by literature curation

Genes (34):
- APCS (amyloid P component, serum)
- ARSA (arylsulfatase A)
- ATF5 (activating transcription factor 5)
- BAK1 (BCL2 antagonist/killer 1)
- CCL2 (C-C motif chemokine ligand 2)
- CD19 (CD19 molecule)
- CD22 (CD22 molecule)
- CD244 (CD244 molecule)
- CD48 (CD48 molecule)
- CERT1 (ceramide transporter 1)
- CRP (C-reactive protein)
- CTSB (cathepsin B)
- CTSD (cathepsin D)
- FYN (FYN proto-oncogene, Src family tyrosine kinase)
- ICOS (inducible T cell costimulator)
- ITLN1 (intelectin 1)
- LCK (LCK proto-oncogene, Src family tyrosine kinase)
- MRTFA (myocardin related transcription factor A)
- PECAM1 (platelet and endothelial cell adhesion molecule 1)
- PPP6C (protein phosphatase 6 catalytic subunit)
- PRKCD (protein kinase C delta)
- PSAP (prosaposin)
- RAD18 (RAD18 E3 ubiquitin protein ligase)
- SH2D1A (SH2 domain containing 1A)
- SH2D1B (SH2 domain containing 1B)
- SH3BP2 (SH3 domain binding protein 2)
- SLAMF1 (signaling lymphocytic activation molecule family member 1)
- SLAMF6 (SLAM family member 6)
- SLX4 (SLX4 structure-specific endonuclease subunit)
- TNF (tumor necrosis factor)
- TNFRSF13B (TNF receptor superfamily member 13B)
- TNFRSF13C (TNF receptor superfamily member 13C)
- TP53 (tumor protein p53)
- UBE2B (ubiquitin conjugating enzyme E2 B)
